megaconial type congenital muscular dystrophy
Mus musculus, Alliance of Genome Resources disease annotations

A congenital muscular dystrophy characterized by autosomal recessive inheritance of early-onset muscle wasting and intellectual disability with enlarged mitochondria that are more prevalent towards the periphery of the fibers that has material basis in homozygous or compound heterozygous mutation in the CHKB gene on chromosome 22q13.

Identifier: DOID:0110632
Synonyms: congenital megaconial myopathy; congenital muscular dystrophy due to phosphatidylcholine biosynthesis defect; congenital muscular dystrophy with mitochondrial structural abnormalities; MDCMC; megaconial congenital muscular dystrophy
Parent terms: is a congenital muscular dystrophy; is a autosomal recessive disease
Evidence codes: IEA electronic annotation; TAS traceable author statement

Associated genes (1):
- Chkb (choline kinase beta): implicated, TAS (Chkb<rmd>) PMID:16371353 | implicated via orthology, IEA based on CHKB (Hsa)
